Organism: Homo sapiens
Source: Enrichr library lncHUB lncRNA Co-Expression
Set type: genes whose expression correlates most with the named gene across public RNA-seq samples
Resource: https://amp.pharm.mssm.edu/lnchub/

Genes (100):
ACTR1B, C17orf113, C1orf210, C20orf96, C2orf15, CAPN10, CDX2, CFAP68, CKB, CLDN3, COA5, CSTPP1, CUEDC2, DMAC1, DPCD, DPM3, DUSP28, EEF1B2, EEF1G, EMX2, EPCAM, EXD3, FAAH, FAM171A1, FAM171A2,
GLB1L2, GPR35, HINFP, ICA1, IHH, INO80B-WBP1, IP6K2, KLHDC9, KLHL23, KRTCAP3, LRRC75A, LY6G5C, LZTS3, MORN4, MRPL43, MRPL57, NOXA1, NPDC1, NUDT16L1, ORC4, P4HTM, PDE9A, POLL, POLR2I, PRR36,
PTRHD1, RNF208, RPL10, RPL10A, RPL12, RPL13, RPL15, RPL18A, RPL23A, RPL27A, RPL29, RPL31, RPL32, RPL34, RPL37A, RPL39, RPL5, RPL7A, RPLP0, RPS10, RPS10-NUDT3, RPS14, RPS27A, RPS3A, RPS7,
RPS8, RPS9, RPSA, SAXO5, SCAND1, SDHAF4, SERF1A, SFT2D3, SH3D19, SHLD1, SMIM22, SMPDL3B, STK25, STX19, TMEM125, TMEM141, TMEM89, TRAPPC5, VPS37D, VPS51, WBP1, YAE1, ZNF32, ZNF511, ZSCAN16

Gene list: EPCAM-DT
